gustatory receptor neuron of terminal organ distal group
Drosophila melanogaster, Alliance of Genome Resources curated wild-type expression

Gustatory receptor neuron whose dendrites innervate the terminal organ on the surface of the larval head and whose soma is located in the terminal organ ganglion (terminal organ distal group) (Rist and Thum, 2017). The axons of these neurons project via the maxillary nerve (Python and Stocker, 2002) into area 4 of the subesophageal ganglion. There are 11 of these neurons on each side (Rist and Thum, 2017).

Identifier: FBbt:00111081
Synonyms: TO-distal class
Parent terms: is a gustatory receptor neuron of terminal organ
Child terms with annotated genes: gustatory receptor neuron C1 of the terminal organ distal group (3); gustatory receptor neuron C2 of the terminal organ distal group (3); gustatory receptor neuron C3 of the terminal organ distal group (3); gustatory receptor neuron C4 of the terminal organ distal group (2)

Genes expressed here (1):
- ppk23 (pickpocket 23): (third instar larval stage, in situ reporter) PMID:25497433

Further genes annotated to more specific terms (5):
- Gr97a (Gustatory receptor 97a)
- Gr66a (Gustatory receptor 66a)
- Gr36c (Gustatory receptor 36c)
- Gr94a (Gustatory receptor 94a)
- Gr33a (Gustatory receptor 33a)
